GO term: protein destabilization
Species: Rattus norvegicus
Database: Gene Ontology annotations
Description: Any process that decreases the stability of a protein, making it more vulnerable to degradative processes or aggregation.
Identifier: GO:0031648
Synonyms: negative regulation of protein stability; protein destabilisation
Parent terms: is a regulation of protein stability
Aspect: biological process
Evidence codes: IEA electronic annotation; IMP mutant phenotype; ISO sequence orthology; ISS sequence or structural similarity

Genes annotated directly (3):
- Xbp1 (X-box binding protein 1): involved in, ISS; ISO
- Siah1 (siah E3 ubiquitin protein ligase 1): involved in, IMP PMID:2129524
- Nr1d1 (nuclear receptor subfamily 1, group D, member 1): involved in, ISS; ISO

Genes annotated directly: involved in, ISO (21):
- Capn3 (calpain 3)
- Cdc73 (cell division cycle 73)
- Cdkn2a (cyclin-dependent kinase inhibitor 2A)
- Clec16a (C-type lectin domain containing 16A)
- D2hgdh (D-2-hydroxyglutarate dehydrogenase)
- Derl1 (derlin 1)
- Fbxl3 (F-box and leucine-rich repeat protein 3)
- Gsn (gelsolin)
- Hdac6 (histone deacetylase 6)
- Htt (huntingtin)
- Iapp (islet amyloid polypeptide)
- Irgm (immunity-related GTPase M)
- Isoc2a (isochorismatase domain containing 2A)
- Mtmr1 (myotubularin related protein 1)
- Pin1 (peptidylprolyl cis/trans isomerase, NIMA-interacting 1)
- Rnf139 (ring finger protein 139)
- Senp2 (SUMO specific peptidase 2)
- Serf1 (small EDRK-rich factor 1)
- Serf2 (small EDRK-rich factor 2)
- Sirt1 (sirtuin 1)
- Src (SRC proto-oncogene, non-receptor tyrosine kinase)

Genes annotated directly: involved in, ISS; IEA; ISO (5):
Ctsh, Prkn, Utp25, Kdm8, Dazap2

Genes annotated directly: involved in, IEA; ISO (15):
Ccdc88c, Cul3, Gga3, Klf1, Mdm2, Mul1, Mylip, Pex2, Prnp, Rad23a, Sirt6, Snca, Sox17, Trim21, Vps35

Genes annotated directly: acts upstream of or within, ISO (8):
- Bmp2 (bone morphogenetic protein 2)
- Chfr (checkpoint with forkhead and ring finger domains)
- Commd1 (copper metabolism domain containing 1)
- Fbxo4 (F-box protein 4)
- Fbxw7 (F-box and WD repeat domain containing 7)
- Id1 (inhibitor of DNA binding 1)
- Prkdc (protein kinase, DNA-activated, catalytic subunit)
- Rnf5 (ring finger protein 5)
